Set: Small Gonad MP:0001116
Species: Mus musculus
Database: Enrichr library MGI Mammalian Phenotype Level 4 2024
Set type: genes associated with a phenotype
Resource: http://www.informatics.jax.org/

Genes (23):
- Alms1 (ALMS1, centrosome and basal body associated)
- CGB1
- Dnmt3l (DNA methyltransferase 3-like)
- Fanca (Fanconi anemia, complementation group A)
- Fanci (Fanconi anemia, complementation group I)
- Foxc1 (forkhead box C1)
- Foxp3 (forkhead box P3)
- Gnrhr (gonadotropin releasing hormone receptor)
- Kiss1r (KISS1 receptor)
- Lmna (lamin A)
- Mad2l2 (MAD2 mitotic arrest deficient-like 2)
- Mcph1 (microcephaly, primary autosomal recessive 1)
- Nanos3 (nanos C2HC-type zinc finger 3)
- Nedd4 (neural precursor cell expressed, developmentally down-regulated 4)
- Nhlh2 (nescient helix loop helix 2)
- Nr5a1 (nuclear receptor subfamily 5, group A, member 1)
- Poc1a (POC1 centriolar protein A)
- Prop1 (paired like homeodomain factor 1)
- Rdh10 (retinol dehydrogenase 10 (all-trans))
- Tcf21 (transcription factor 21)
- Trim37 (tripartite motif-containing 37)
- Trip13 (thyroid hormone receptor interactor 13)
- Trp53 (transformation related protein 53)
